Organism: Homo sapiens
Source: Harmonizome dataset HPO Gene-Disease Associations
Set type: phenotype
Association: gene-phenotype associations by mapping disease genes to disease phenotypes
Measurement: association by data aggregation

Genes (90):
CANT1, FANCB, DDR2, MIPOL1, CREBBP, HOXA13, FANCA, EP300, RBM8A, FANCG, FANCF, NSD1, RPS19, PTEN, SLX4, SUMF1, SRCAP, RPL5, GLI3, FGFR1, FANCE, INPPL1, FGF10, BRIP1, SHH,
GPC4, RPL11, WNT5A, SF3B4, EZH2, FLNB, COL2A1, FANCL, CHSY1, SUFU, NSUN2, FANCC, MED12, BMPR1B, SALL1, LMBR1, SCARF2, RUNX2, B3GAT3, TBC1D24, FANCM, FANCI, FLNA, RAB23, USP9X,
KIF7, XYLT1, FGFR3, BMP2, ERCC4, PTCH2, RPL15, GPC3, ROR2, PTCH1, RAD51C, BRCA2, MYCN, PALB2, SETBP1, FGFR2, SATB2, FANCD2, GDF5, MEGF8, NOG, G6PC3, SLC26A2, SNX3, IHH,
FGF9, EPHX1, PCNT, CHD7, LIG4, TBX5, MSX2, TWIST1, SEMA3E, ACAN, SNIP1, HOXD13, SALL4, GATA4, ACVR1

Gene list: triangular shaped phalanges of the hand
Link: http://compbio.charite.de/hpoweb/showterm?id=HP:0009774
